Disease: Portal Hypertension
Species: Homo sapiens
Database: DisGeNET, curated associations
UMLS: C0020541
Class: Disease or Syndrome

Associated genes (5):
- VEGFA (vascular endothelial growth factor A): score 0.54; CTD; 1 papers
- NOS3 (nitric oxide synthase 3): score 0.51; CTD; 1 papers
- AVP (arginine vasopressin): score 0.50; CTD; 1 papers
- DGUOK (deoxyguanosine kinase): score 0.43; CTD; 0 papers
- KCNN3 (potassium calcium-activated channel subfamily N member 3): score 0.31; GENOMICS_ENGLAND; 1 papers
